GO term: laminin-511 trimer
Species: Canis lupus familiaris
Database: Gene Ontology annotations
Description: A laminin complex composed of alpha5, beta1 and gamma1 polypeptide chains.
Identifier: GO:0043259
Synonyms: laminin-10 complex; laminin-511 complex
Parent terms: is a laminin trimer
Aspect: cellular component
Evidence codes: IEA electronic annotation

Genes annotated directly (2):
- LAMC1 (laminin subunit gamma 1): part of, IEA
- LAMB1 (laminin subunit beta 1): part of, IEA
